Organism: Xenopus tropicalis
Source: Gene Ontology annotations
Aspect: cellular component
Evidence codes: IBA biological aspect of ancestor

Genes annotated directly (2):
- spag16 (sperm associated antigen 16): is active in, IBA
- spag17 (sperm associated antigen 17): is active in, IBA

GO term: axonemal central apparatus
Part of the 9+2 axoneme, that occurs in most motile cilia, consisting of the pair of two single central microtubules and their associated structures which include the central pair projections, the central pair bridges linking the two tubules, and the central pair caps which are attached to the distal or plus ends of the microtubules.
Identifier: GO:1990716
Parent terms: is a cellular anatomical structure; part of axoneme
